L-ornithine transmembrane transporter activity
Canis lupus familiaris, Gene Ontology annotations

Enables the transfer of L-ornithine from one side of a membrane to the other. L-ornithine is 2,5-diaminopentanoic acid.

Identifier: GO:0000064
Parent terms: is a L-amino acid transmembrane transporter activity
Aspect: molecular function
Evidence codes: IBA biological aspect of ancestor; IEA electronic annotation

Genes annotated directly: enables, IBA; IEA (4):
- SLC25A15 (solute carrier family 25 member 15)
- SLC25A2 (solute carrier family 25 member 2)
- SLC7A1 (solute carrier family 7 member 1)
- SLC7A2 (solute carrier family 7 member 2)
